Set: Spleen-cd1c-positive Myeloid Dendritic Cell
Species: Homo sapiens
Database: Enrichr library Tabula Sapiens
Set type: marker genes of a cell type
Resource: https://tabula-sapiens-portal.ds.czbiohub.org/

Genes (100):
- ACTG1 (actin gamma 1)
- AREG (amphiregulin)
- B2M (beta-2-microglobulin)
- CD74 (CD74 molecule)
- CPVL (carboxypeptidase vitellogenic like)
- CST3 (cystatin C)
- EEF1A1 (eukaryotic translation elongation factor 1 alpha 1)
- EEF1B2 (eukaryotic translation elongation factor 1 beta 2)
- FAU (FAU ubiquitin like and ribosomal protein S30 fusion)
- FTH1 (ferritin heavy chain 1)
- FTL (ferritin light chain)
- GAPDH (glyceraldehyde-3-phosphate dehydrogenase)
- GSTP1 (glutathione S-transferase pi 1)
- H3-3B (H3.3 histone B)
- HLA-B (major histocompatibility complex, class I, B)
- HLA-DPA1 (major histocompatibility complex, class II, DP alpha 1)
- HLA-DQA1 (major histocompatibility complex, class II, DQ alpha 1)
- HLA-DRA (major histocompatibility complex, class II, DR alpha)
- ID2 (inhibitor of DNA binding 2)
- LYZ (lysozyme)
- MT-ATP6 (mitochondrially encoded ATP synthase 6)
- MT-CO1 (mitochondrially encoded cytochrome c oxidase I)
- MT-CO2 (mitochondrially encoded cytochrome c oxidase II)
- MT-CO3 (mitochondrially encoded cytochrome c oxidase III)
- MT-CYB (mitochondrially encoded cytochrome b)
- MT-ND3 (mitochondrially encoded NADH dehydrogenase 3)
- MT-ND4 (mitochondrially encoded NADH dehydrogenase 4)
- MYL6 (myosin light chain 6)
- NACA (nascent polypeptide associated complex subunit alpha)
- PFN1 (profilin 1)
- PTMA (prothymosin alpha)
- RACK1 (receptor for activated C kinase 1)
- RPL10A (ribosomal protein L10a)
- RPL11 (ribosomal protein L11)
- RPL12 (ribosomal protein L12)
- RPL13A (ribosomal protein L13a)
- RPL14 (ribosomal protein L14)
- RPL15 (ribosomal protein L15)
- RPL18 (ribosomal protein L18)
- RPL18A (ribosomal protein L18a)
- RPL19 (ribosomal protein L19)
- RPL21 (ribosomal protein L21)
- RPL23A (ribosomal protein L23a)
- RPL26 (ribosomal protein L26)
- RPL27A (ribosomal protein L27a)
- RPL28 (ribosomal protein L28)
- RPL29 (ribosomal protein L29)
- RPL3 (ribosomal protein L3)
- RPL30 (ribosomal protein L30)
- RPL32 (ribosomal protein L32)
- RPL34 (ribosomal protein L34)
- RPL35 (ribosomal protein L35)
- RPL35A (ribosomal protein L35a)
- RPL36 (ribosomal protein L36)
- RPL37 (ribosomal protein L37)
- RPL37A (ribosomal protein L37a)
- RPL39 (ribosomal protein L39)
- RPL41 (ribosomal protein L41)
- RPL5 (ribosomal protein L5)
- RPL6 (ribosomal protein L6)
- RPL7A (ribosomal protein L7a)
- RPL8 (ribosomal protein L8)
- RPL9 (ribosomal protein L9)
- RPLP0 (ribosomal protein lateral stalk subunit P0)
- RPLP1 (ribosomal protein lateral stalk subunit P1)
- RPLP2 (ribosomal protein lateral stalk subunit P2)
- RPS10 (ribosomal protein S10)
- RPS11 (ribosomal protein S11)
- RPS13 (ribosomal protein S13)
- RPS14 (ribosomal protein S14)
- RPS15 (ribosomal protein S15)
- RPS15A (ribosomal protein S15a)
- RPS16 (ribosomal protein S16)
- RPS18 (ribosomal protein S18)
- RPS19 (ribosomal protein S19)
- RPS2 (ribosomal protein S2)
- RPS20 (ribosomal protein S20)
- RPS21 (ribosomal protein S21)
- RPS23 (ribosomal protein S23)
- RPS24 (ribosomal protein S24)
- RPS26 (ribosomal protein S26)
- RPS27 (ribosomal protein S27)
- RPS27A (ribosomal protein S27a)
- RPS28 (ribosomal protein S28)
- RPS29 (ribosomal protein S29)
- RPS3 (ribosomal protein S3)
- RPS3A (ribosomal protein S3A)
- RPS4X (ribosomal protein S4 X-linked)
- RPS5 (ribosomal protein S5)
- RPS6 (ribosomal protein S6)
- RPS7 (ribosomal protein S7)
- RPS8 (ribosomal protein S8)
- RPS9 (ribosomal protein S9)
- RPSA (ribosomal protein SA)
- SRGN (serglycin)
- TMSB10 (thymosin beta 10)
- TMSB4X (thymosin beta 4 X-linked)
- TPT1 (tumor protein, translationally-controlled 1)
- UBA52 (ubiquitin A-52 residue ribosomal protein fusion product 1)
- VIM (vimentin)
